Organism: Rattus norvegicus
Source: Rat Genome Database, Mammalian Phenotype annotations

Genes whose perturbation gives this phenotype (1):
- Tmem67 (transmembrane protein 67): PMID:30705305

Phenotype: increased brain ependyma motile cilium length
increased length of the tiny, motile hair-like projections from the epithelial cells that line the ventricles in the brain, which beat in concert to move cerebrospinal fluid
Identifier: MP:0030965
Synonyms: enlongated brain ependyma motile cilia; enlongated brain ependyma motile cilium; increased brain ependyma motile cilia length; increased brain ventricle motile cilia length; increased brain ventricle motile cilium length
Parent terms: is a abnormal brain ependyma motile cilium morphology
